PASK (Homo sapiens): relations recorded in MSigDB transcription factor motif sets

PASK has its expression controlled by IL10; MEIS1; REPIN1; SP1; STAT1; TGIF1.